partially dorsalized embryo
Xenopus laevis, Xenbase phenotype annotations

A partially dorsalized embryo.

Identifier: XPO:0133343

Genes whose perturbation gives this phenotype (6):
- dkk1.L (dickkopf WNT signaling pathway inhibitor 1 L homeolog): mRNA injection PMID:38968117
- dkk1.S (dickkopf WNT signaling pathway inhibitor 1 S homeolog): mRNA injection PMID:38968117
- nog.L (noggin L homeolog): mRNA injection PMID:12960152
- nog.S (noggin S homeolog): mRNA injection PMID:12960152
- wnt8a.L (Wnt family member 8A L homeolog): mRNA injection PMID:27147711; mRNA injection PMID:35372345
- wnt8a.S (Wnt family member 8A S homeolog): mRNA injection PMID:27147711
